# Retinal fold

Organism: Homo sapiens
Source: Human Phenotype Ontology gene annotations

A wrinkle of retinal tissue projecting outward from the surface of the retina and visible as a line on fundoscopy.

Genes with this phenotype in their diseases (8):
- PIEZO2 (piezo type mechanosensitive ion channel component 2): arthrogryposis- oculomotor limitation-electroretinal anomalies syndrome (OMIM:108145, 1/2)
- FZD4 (frizzled class receptor 4): Persistent hyperplastic primary vitreous (ORPHA:91495, occasional)
- PRSS56 (serine protease 56): isolated microphthalmia 6 (OMIM:613517)
- ATOH7 (atonal bHLH transcription factor 7): persistent hyperplastic primary vitreous, autosomal recessive (OMIM:221900); Persistent hyperplastic primary vitreous (ORPHA:91495, occasional)
- TUBGCP6 (tubulin gamma complex component 6): microcephaly and chorioretinopathy 1 (OMIM:251270)
- CTNNB1 (catenin beta 1): exudative vitreoretinopathy 7 (OMIM:617572)
- KIF11 (kinesin family member 11): microcephaly with or without chorioretinopathy, lymphedema, or impaired intellectual development (OMIM:152950)
- NDP (norrin cystine knot growth factor NDP): Norrie disease (OMIM:310600, 1/2); Persistent hyperplastic primary vitreous (ORPHA:91495, occasional); exudative vitreoretinopathy 2, X-linked (OMIM:305390, 1/4)

Further genes annotated to more specific terms (4):
- LRP5 (LDL receptor related protein 5)
- LRP6 (LDL receptor related protein 6)
- TSPAN12 (tetraspanin 12)
- ZNF408 (zinc finger protein 408)

Identifier: HP:0008052
Synonyms: Retinal folds
Parent terms: is a Abnormal retinal morphology
Child terms with annotated genes: Falciform retinal fold (7)
